Organism: Homo sapiens
Source: PathWhiz, Enrichment Map gene sets

Genes (49):
ABCC8, ABCC9, ADRB1, ALG10B, ATP1A1, ATP1A2, ATP1A3, ATP1A4, ATP1B1, ATP1B2, ATP1B3, ATP1B4, ATP2A2, CACNA1C, CACNA1G, CACNA1H, CACNA2D2, CACNB1, CHRM2, CYP1A2, CYP3A4, DLG1, FXYD2, HCN4, KCNA5,
KCND3, KCNE1, KCNE2, KCNH2, KCNIP2, KCNJ11, KCNJ2, KCNJ3, KCNJ4, KCNJ5, KCNJ8, KCNK1, KCNQ1, PLN, PRKACA, PRKAR1A, RYR2, SCN5A, SLC8A1, SNTA1, SNTB1, SNTB2, TPM1, TPM2

Pathway: Lidocaine (Antiarrhythmic) Action Pathway
Identifier: PW000381
